Meier-Gorlin syndrome 9
Rattus norvegicus, Alliance of Genome Resources disease annotations

A Meier-Gorlin syndrome that is characterized by short stature, microtia, and patellar hypoplasia or absence and that has material basis in homozygous or compound heterozygous mutation in the GINS3 gene on chromosome 16q21.

Identifier: DOID:0051069
Synonyms: MGORS9
Parent terms: is a autosomal recessive disease; is a Meier-Gorlin syndrome
Evidence codes: IEA electronic annotation

Associated genes (1):
- Gins3 (GINS complex subunit 3): implicated via orthology, IEA based on GINS3 (Hsa)
